# neural crest cell migration involved in autonomic nervous system development

Organism: Bos taurus
Source: Gene Ontology annotations
Aspect: biological process
Evidence codes: IBA biological aspect of ancestor; IEA electronic annotation

Any neural crest cell migration that is involved in autonomic nervous system development.

Genes annotated directly (4):
- NRP2 (neuropilin 2): involved in, IEA
- PHOX2B (paired like homeobox 2B): involved in, IEA
- SEMA3A (semaphorin 3A): involved in, IBA
- FN1 (fibronectin 1): involved in, IEA

Identifier: GO:1901166
Parent terms: is a neural crest cell migration; part of autonomic nervous system development
